Set: hsa-miR-512-3p
Species: Homo sapiens
Database: Harmonizome dataset TargetScan Predicted Conserved microRNA Targets
Link: http://www.targetscan.org/cgi-bin/targetscan/vert_70/targetscan.cgi?mirg=hsa-miR-512-3p
Set type: microRNA
Association: target gene-microRNA associations predicted using conserved miRNA seed sequences
Measurement: association by computational motif search

Genes (354):
THRB, EDNRA, ZFR, DNAJB7, PPARA, CSGALNACT2, PCDH10, SPOP, C1orf21, TNRC6B, NEK1, TOX, BAGE2, BAGE3, SSX1, SNW1, HCN4, FBXL17, SLC2A1, GXYLT1, SMAD9, BAGE5, CCDC6, BAGE4, CDH8,
USP46, TAOK1, RNF38, PCYT1B, ERBB4, MAPK10, PFKP, SLC35F6, ZDHHC3, ARL5B, ESRP2, LAD1, SLAIN2, ZHX2, MLLT6, PDIK1L, PPP3CA, PAQR3, PLLP, KCNJ8, MARCHF8, EFCAB5, PTCHD1, MLX, GPR65,
TNKS2, UBAP1, CDK2AP2, AHNAK, FNBP1L, PIK3R5, PTBP2, NFATC3, ZNF24, TMEM170B, PFN2, FAM156A, FAM156B, PTPN4, ARHGEF10, BHLHE41, MYT1L, PARP8, TP53INP1, IL13, POPDC1, TPRN, SMAD2, NR2E1, TMCC1,
CGGBP1, ACTR8, SLC16A6, TSC22D2, KPNA4, LETMD1, C12orf76, ACTG1, CCKBR, ZC3H12C, NFIB, RSBN1L, BARX2, ADAM17, HLF, PKD1, FAT4, PPP2R5E, HIPK3, NELFE, EEPD1, SFMBT1, CEBPG, IRX4, EDC3,
SOCS3, SLCO3A1, MAP3K11, KLHL28, MAT2A, ESYT1, SYNDIG1, FRMD4A, NCOA7, KMT2C, PHACTR4, CACNA1E, RPS6KA2, ARHGEF3, WDR7, GDF11, SGMS1, ERI1, TUSC2, SLC25A27, CUX1, SEPTIN2, CUBN, LDOC1, ETNK1,
MRPS25, ANKRD13C, FAM91A1, PDCD1LG2, BSCL2, CBX5, KIAA1549, SEPTIN6, RHOC, FOXK2, CAMTA1, ZKSCAN8P1, ZFP91, HP1BP3, MMP24, DPP3, LPCAT3, GGACT, TRIM2, INSIG2, TRHDE, RTKN2, PHYHIPL, SLC2A4, LEF1,
APBB2, TXLNA, PPP2R3A, ZKSCAN8, RAPGEF5, FBN1, TMEM167A, BAHD1, ZNF654, PTPRT, CORO1C, MBD2, CDK19, SMG6, LMO3, HNRNPUL2, AJUBA, HDX, COL4A2, NIT1, GAS2, MAST4, ZC3H10, OLFM3, LSM14A,
ALKBH5, RALGPS2, ITCH, SS18, KLK7, DOCK3, USP47, RARB, TTPAL, LCOR, SAMTOR, SLC6A15, UBL3, IL6ST, TP53INP2, PPIP5K1, MAML2, AK1, ZBTB20, OSBPL5, ST3GAL3, TMEM266, FGF19, PRC1, ATXN7,
HK1, ALX4, PPFIA2, ACOT13, WASL, RTN4RL1, CNNM3, ACACA, ARMC8, PXYLP1, AK2, PKIA, IPPK, TET3, RAP1A, FBXO41, FEM1C, SLITRK1, PLPP7, ELOA, TRAFD1, PKN2, TCF20, MBNL3, ELMO2,
KLF4, PLEKHM1, MAP3K13, CHMP4C, CNOT2, SAMD10, MRTFB, SSX2IP, PICALM, TRIM3, CECR2, FRMD7, IP6K1, FAM222A, CD83, TRERF1, DLG2, DGKB, GIGYF1, ANKRD54, CRLS1, PRX, TAL1, IPO7, PCBP3,
FAAP100, E2F2, MCL1, RFX7, EBF4, CSNK1D, POU4F1, JOSD1, MPRIP, FIMP1, ASH1L, GFAP, SBF1, DRAXIN, RUNX3, ZMYM2, ITPKC, ADAMTSL3, HAPSTR1, PPP1R15B, FAM110B, GPR137C, MTMR12, CALR, FIGN,
PLPP3, CHL1, ETV1, DSTYK, ADAMTS5, CNR1, EPHA7, NALF2, TCF4, RUNX1T1, ARFIP2, YOD1, CADM2, PURB, ZZZ3, ATP2B2, ZNF704, UHMK1, STMN4, TFDP2, LRFN1, FGF7, MLLT1, MBNL2, MEF2C,
EPHA8, STK40, TOM1L2, NUS1, SETD6, MDM4, HIP1, WNT5A, DCP1A, SGSM2, CBL, PEAK1, FOXN3, RUNX2, SP1, BNC2, TSHZ2, CNOT6L, E2F3, PLA2G2F, POU2F1, ELK4, C6orf89, LPP, PPARGC1B,
ZNF385A, MAPK1, CREB1, ST8SIA3, RXRA, PRRX1, PAN3, SLC38A1, ADAMTS10, SPRED1, COL23A1, ANTXR2, VANGL2, TMEM242, FRS2, ATXN1, HIC2, SMU1, NLGN2, PITPNM2, ZDHHC9, DCUN1D5, PTGR3, ZC3H7B, BAZ2A,
NFIA, RSBN1, DPYSL5, GRHL2
